GLIS2 (GLIS family zinc finger 2)
Homo sapiens, ChEA3, ARCHS4 co-expression library

Content: the 300 genes whose expression follows the factor's most closely across public RNA-seq samples

Co-expressed genes (300):
ATN1, NCOR2, BCL9L, SIX5, LAMB2, FKBP10, MRC2, ERF, CNOT12, BCAR1, BGN, EHD2, LTBP3, CDC42EP1, LOXL1, ADGRA2, GPC1, MYO1C, SERPINH1, ABL1, CHPF, SYDE1, PLXNB2, CIC, TIMP2,
ACTN4, CDC42BPB, PRR12, ARHGAP23, LAMA5, SLC4A2, COL5A1, MXRA8, COL6A1, AKT1S1, COL1A1, CD151, VASN, SLC2A4RG, AMOTL2, PTPN23, AGRN, COL6A2, LZTS2, SCAF1, TNRC18, EFEMP2, LTBP2, ARHGEF17, PTMS,
NDST1, SORBS3, SH3GL1, PDGFRB, AEBP1, SCRIB, LRFN4, COL16A1, NIBAN2, SCARF2, NFIC, SLC12A4, PDLIM7, DMPK, RHBDF1, CAVIN1, SH3PXD2A, TEAD3, FBLN2, BMP1, NLGN2, TMEM184B, MLLT1, CASKIN2, SELENON,
TNS2, EVC, SREBF1, INF2, MARVELD1, NHSL3, ANKRD52, NFATC4, PLCD3, MEGF6, PIK3R2, LTBP4, CEP170B, WIZ, PCOLCE, B4GALT2, DAG1, TRAF7, PCGF2, DVL3, NACC1, ZDHHC8, ZC3H7B, NFE2L1, RAI1,
INPPL1, IER5L, SSC5D, MXRA7, SKI, CD248, FSTL1, DAB2IP, CENPB, ZNF358, RAB11FIP5, KIRREL1, MMP2, EMILIN1, PXDN, MGAT4B, LRP5, LOXL2, DVL1, MFGE8, SACK1H, IGFBP4, P3H3, GIPC1, LAMC1,
ADAMTS7, RAB11FIP3, CD81, PRRC2A, NHERF2, INTS1, MYL9, PLOD1, TAOK2, ZNF865, PTK7, PAK4, EPN1, KANK2, PRKCSH, LRP1, PODN, MEGF8, PLXNA1, SLIT3, PHLDA3, TRAM2, FBXL19, FSCN1, ITGB5,
EXT1, CD276, HDLBP, KDELR1, EPS8L2, TSPAN9, NOTCH3, PPDPF, MAFK, CUEDC1, CTIF, CCDC80, COL4A2, FOXP4, SNX33, GAS6, FGFRL1, TRIP6, CKAP4, DAPK3, GANAB, ZFAND3, AFAP1, ITGA11, BTBD2,
CCN1, DLGAP4, RARG, TAGLN, ZNF512B, CAPNS1, COL18A1, FBN1, ANTXR1, PLEC, TRIM8, COL1A2, ZNF598, ADCY6, PTOV1, MIDN, TSPAN4, PARVA, SPARC, THBS2, FLNA, MTA1, MTSS2, SAMD4B, CHST3,
RRBP1, LAMB1, RCN3, HEG1, CACNA1H, TMEM132A, MAP7D1, FZD2, GPSM1, KIF1C, ZNF205, BAG6, ARFGAP1, PCNX3, NFIX, NECTIN2, PIEZO1, MAP4, PALLD, GRINA, SH3BP4, ARHGDIA, MAST2, CYTH3, PTPRF,
PIP5K1C, OSMR, MPRIP, EPHA2, SOX12, TFE3, BCAM, CREB3L1, OBSL1, FN1, RABL6, ACTN1, MRGPRF, ISLR, SEMA3F, ZNF219, RPL18AP17, ARHGAP35, VAT1, ZNF629, LLGL1, COL12A1, CHPF2, SHC1, PKD1P1,
RECQL4, CSNK1D, DDR1, CIZ1, TEAD1, TRIOBP, GPR107, HNRNPUL1, MYOF, FBLN5, LOX, SLC39A7, FBRSL1, FKBP9, ULK1, PHLDB1, KAZALD1, EPHB4, RRAS, GNA11, IGFBP7, SHB, FSTL3, STRN4, ITGBL1,
CDR2L, AKT1, VWA1, NELFB, PPP1R26, CDH24, CDH11, FAM234A, ZNF469, PRRC2B, GALNT2, NUCB1, PLBD2, CLPTM1, G6PD, SDF4, MYH9, PPP1R12C, SMAD3, ADAMTS2, FZR1, AP3D1, MMP14, U2AF2, SMTN
